microRNA: mmu-miR-7087-5p
Species: Mus musculus
Database: DIANA-TarBase v9

Targets supported by HITS-CLIP (12):
- Card11 (caspase recruitment domain family, member 11)
- Plec (plectin)
- Cbfb (core binding factor beta)
- Uba52rt (ubiquitin A-52 residue ribosomal protein fusion product 1, retrotransposed)
- Bcl11b (B cell leukemia/lymphoma 11B)
- Slc1a4 (solute carrier family 1 (glutamate/neutral amino acid transporter), member 4)
- C1galt1 (core 1 synthase, glycoprotein-N-acetylgalactosamine 3-beta-galactosyltransferase, 1)
- Cyfip2 (cytoplasmic FMR1 interacting protein 2)
- Myadm (myeloid-associated differentiation marker)
- Kmt2a (lysine (K)-specific methyltransferase 2A)
- Selenof (selenoprotein F)
- Peg3 (paternally expressed 3)
